microRNA set: regulation of protein K63-linked ubiquitination (GO:1900044)
Species: Homo sapiens
Database: miEAA, GO Annotations indirect mature

microRNAs (37):
hsa-miR-1262, hsa-miR-181a-5p, hsa-miR-6783-3p, hsa-miR-335-5p, hsa-miR-6776-5p, hsa-miR-4701-3p, hsa-miR-186-5p, hsa-miR-6742-3p, hsa-miR-508-5p, hsa-miR-661, hsa-miR-6512-3p, hsa-miR-25-3p, hsa-miR-367-3p, hsa-miR-3074-5p, hsa-miR-32-5p, hsa-miR-7152-5p, hsa-miR-93-5p, hsa-miR-92b-3p, hsa-miR-3944-5p, hsa-miR-6720-5p, hsa-miR-548q, hsa-miR-6849-3p, hsa-miR-92a-3p, hsa-miR-1343-3p, hsa-miR-8083,
hsa-miR-4773, hsa-miR-4744, hsa-miR-6736-5p, hsa-miR-4325, hsa-miR-7703, hsa-miR-363-3p, hsa-miR-4504, hsa-miR-3133, hsa-miR-766-3p, hsa-miR-4700-3p, hsa-miR-7156-3p, hsa-miR-21-5p
